Disease: microcephaly and chorioretinopathy 2
Species: Mus musculus
Database: Alliance of Genome Resources disease annotations
Description: A syndrome that is characterized by delayed psychomotor development, visual impairment, and short stature and has material basis in homozygous mutation in the PLK4 gene.
Identifier: DOID:0080106
Synonyms: MCCRP2; Microcephaly and Chorioretinopathy, Autosomal Recessive, 2
Parent terms: is a autosomal recessive disease; is a Microcephaly and Chorioretinopathy
Evidence codes: IEA electronic annotation

Associated genes (1):
- Plk4 (polo like kinase 4): implicated via orthology, IEA based on PLK4 (Hsa)
